CD302
Homo sapiens, miEAA, NPInter mature

microRNAs (11):
- hsa-miR-578
- hsa-miR-23a-3p
- hsa-miR-581
- hsa-miR-16-1-3p
- hsa-miR-624-3p
- hsa-miR-23b-3p
- hsa-miR-135b-3p
- hsa-miR-144-3p
- hsa-miR-135a-5p
- hsa-miR-9-3p
- hsa-miR-630
